# lov (jim lovell)

Organism: Drosophila melanogaster
Source: GTRD 18.06
Method: at least one ChIP-seq meta-cluster of the factor in the promoter, -1000 to +100 bp from the transcription start site

Bound genes (2):
CG8281, pbl
